# SOX11 (SRY-box transcription factor 11)

Organism: Homo sapiens
Source: ChEA3 tissue library, brain
Content: genes co-expressed with the factor in samples of this tissue

Co-expressed genes (300):
HNRNPH1, TRA2A, ETNK1, PTBP2, BCL11A, WTAP, SOX4, NFIA, TMEM33, ARID2, ZNF286A, SET, RASGEF1B, PAN3, GGT6, DPYSL2, PPP1CB, SLC5A1, CSNK1A1, DAAM1, TLK1, SRSF6, SEC22B, C1orf56, MARCKSL1P2,
FOXG1, MARCHF6, MAP1B, PCMTD1, CXADR, TOB1, KLHL28, RP11-749H20.3, STRN3, PHIP, PTGIR, ZNF286B, TCF23, SKIL, CPN2, TIA1, TBL1XR1, ZNF429, ZC3H4, IQCF3, STMN1, IAH1, CYP4F11, CDKAL1, LSM12,
AGO1, NHSL1, CAPZA1, NFIB, LCLAT1, MAPK1IP1L, SKIDA1, RFTN1P1, MARCKS, PDE6A, PAFAH1B2, NUP155, INTS6, MLLT11, GALR1, CASP14, TCF4, ANP32E, RIMKLB, CTD-2554C21.2, OLA1P3, MCOLN3, WNK3, THUMPD1, ANKRD10,
CFAP69, MRPL42, PTEN, TECRL, BAG4, DYNAP, PGAP1, PARP15, AP002962.1, SUCLG2P4, PDS5B, EOMES, GTSF1, EIF4E, SAR1A, RP11-460G11.2, CASP2, ANKLE1, EYS, COLEC11, DUOX2, PAPOLA, AEBP2, ALPK1, FAM76A,
SLX4IP, CNOT9, OCLN, LDHAL6CP, TFAP2C, AKR1B15, LCOR, NECTIN4, RP11-307A17.2, RP11-10O17.1, HTN1, G6PC1, CLK1, MMS22L, ADNP, EXOC3L4, MTPAP, THRAP3, ZNF292, IKZF3, GCSAML, LINC02898, SBNO1, OPRM1, PABPC1P11,
TGFBR1, MTF2, NHLH2, TIAL1, C1orf167, VNN3P, F2RL3, KLRD1, SLFN12L, ARRDC3, RP11-343H5.4, SYT14, TNFRSF9, TBC1D24, CYSLTR2, PRDM14, IGDCC4, YWHAZ, TMEM236, OR7D2, BCL10, CIROZ, SEC14L6, SRSF3, UBTFL11,
RNF125, TPH2, RP5-1000K24.2, H3-3B, CA5B, NXNL2, ARX, ACVR2A, TRIM59, CRYZL1, THAP12P9, ASB4, DDX5, SLC30A2, SINHCAF, TSC22D2, LSM5, RP11-153M7.3, FNIP1, ZKSCAN3, BCL11B, DNAJB13, NKX2-1, LECT2, GSG1,
SPATA6L, ANKRD20A19P, ACSM2B, ZNF518B, ZNF154, RP4-635E18.9, ACSM2A, HNRNPA0, LY9, PCDHA4, GIPR, SKA2, POGLUT1, RP3-449O17.1, CATSPERB, CEP95, RAP2C, C6orf132, USP3, CTCFL, SRP9, IYD, RP11-646I6.3, SYNE2, ARHGAP15,
RO60, FAM117B, CABP4, CCL28, NIBAN3, CCNC, PHACTR1, ZNF814, MDM4, ATP8B3, RUNX1T1, NUDT19, RDH16, LYL1, ARL17B, NREP, RP11-113D6.10, TEX35, FBXO48, CDC42SE2, ADH4, SHISAL2A, OTUD6A, SIGLEC11, AL365202.1,
MLLT3, ASB3, KCNA7, DLX2, CTC-359D24.3, DELEC1, SRSF10, SLC22A25, UBA6, TRIM13, AMD1P4, EEF1A1P11, SACK1F, PPIP5K2, UBE2Q2P2, HELB, KLRK1, UGT2A1, MIR1915HG, LRRC74B, TIGD1, NANOG, H4C15, ING3, TOR1AIP2,
C6orf62, RAB3D, RP11-515E23.1, ARF6, ZC3H11D, HCAR1, LHX2, TMEM182, LHFPL5, CTD-2206N4.4, IL2RA, RP11-386I23.1, ARID1B, TMPRSS4, FAM171B, REXO1L1P, STON2, PIGB, RP11-455G16.1, XDH, SMAD9, RP11-490K7.4, ZNF624, U2SURP, EFCAB3,
TP53BP1, GTF2IP7, ALG10B, BNIP3L, SH2D3A, PRPF39, CNOT2, ZNF570, EAF1, TOGARAM2, RP11-15G8.1, MIER1, TMPRSS11B, PLPPR1, FCRL3, RP11-203I2.2, NOL4L, ELSPBP1, TTC39C, SULT2A1, EYA3, LYSMD1, TRAPPC3L, AKAP13, ZNF662
